Phenotype: Dilated cardiomyopathy
Organism: Homo sapiens
Source: Human Phenotype Ontology gene annotations
Dilated cardiomyopathy (DCM) is defined by the presence of left ventricular dilatation and left ventricular systolic dysfunction in the absence of abnormal loading conditions (hypertension, valve disease) or coronary artery disease sufficient to cause global systolic impairment. Right ventricular dilation and dysfunction may be present but are not necessary for the diagnosis.
Identifier: HP:0001644
Synonyms: Cardiomyopathy, dilated; Congestive cardiomyopathy; DCM; Stretched and thinned heart muscle
Parent terms: is a Cardiomyopathy

Genes with this phenotype in their diseases (197):
- SPEG: myopathy, centronuclear, 5 (OMIM:615959, 2/3)
- KLHL41: Severe congenital nemaline myopathy (ORPHA:171430, occasional)
- SDHD: Mitochondrial Complex II Deficiency Nuclear Type 3 (OMIM:619167, 1/1)
- ALPK3: cardiomyopathy, familial hypertrophic 27 (OMIM:618052, 6/6)
- NEXN: Familial isolated dilated cardiomyopathy (ORPHA:154, very frequent); autosomal recessive dilated cardiomyopathy 2M (OMIM:621261, 4/4); dilated cardiomyopathy 1CC (OMIM:613122, 9/9)
- CASZ1: 1p36 deletion syndrome (ORPHA:1606, occasional)
- C10orf71: dilated cardiomyopathy 10Q (OMIM:621251, 5/5)
- SLC6A6: hypotaurinemic retinal degeneration and cardiomyopathy (OMIM:145350, 2/2)
- SKI: 1p36 deletion syndrome (ORPHA:1606, occasional)
- KCNAB2: 1p36 deletion syndrome (ORPHA:1606, occasional)
- MYPN: Familial isolated dilated cardiomyopathy (ORPHA:154, very frequent); dilated cardiomyopathy 1KK (OMIM:615248, 11/11)
- PSEN2: Familial isolated dilated cardiomyopathy (ORPHA:154, very frequent); dilated cardiomyopathy 1V (OMIM:613697, 5/16)
- FLNC: Familial isolated dilated cardiomyopathy (ORPHA:154, very frequent)
- TMEM43: Autosomal dominant Emery-Dreifuss muscular dystrophy (ORPHA:98853, occasional)
- MLYCD: malonic aciduria (OMIM:248360, 5/9)
- MT-TW: Mitochondrial DNA-associated Leigh syndrome (ORPHA:255210, occasional); MELAS (ORPHA:550, occasional)
- ACTC1: Familial isolated dilated cardiomyopathy (ORPHA:154, very frequent); dilated cardiomyopathy 1R (OMIM:613424, 5/8)
- RRAGD: hypomagnesemia 7, renal, with or without dilated cardiomyopathy (OMIM:620152, 6/9); Kidney tubulopathy-dilated cardiomyopathy syndrome (ORPHA:73224, very frequent)
- ACTA1: Severe congenital nemaline myopathy (ORPHA:171430, occasional); congenital myopathy 2a, typical, autosomal dominant (OMIM:161800, occasional)
- JUP: Naxos disease (OMIM:601214)
- ABCC6: arterial calcification, generalized, of infancy, 1 (OMIM:208000, 1/1)
- PRKCZ: 1p36 deletion syndrome (ORPHA:1606, occasional)
- VEZF1: Familial isolated dilated cardiomyopathy (ORPHA:154, very frequent); cardiomyopathy, dilated, 100 (OMIM:620247, 8/8)
- ANKRD1: Familial isolated dilated cardiomyopathy (ORPHA:154, very frequent)
- MT-TQ: MELAS (ORPHA:550, occasional)
- MYL2: myopathy, myofibrillar, 12, infantile-onset, with cardiomyopathy (OMIM:619424, 7/13)
- NAXD: NAD(P)HX dehydratase deficiency (OMIM:618321, 1/6)
- CRYAB: Familial isolated dilated cardiomyopathy (ORPHA:154, very frequent); dilated cardiomyopathy 1II (OMIM:615184, 2/2)
- COL7A1: Autosomal recessive generalized dystrophic epidermolysis bullosa, severe form (ORPHA:79408, occasional); Autosomal recessive generalized dystrophic epidermolysis bullosa, intermediate form (ORPHA:89842, occasional)
- CHKB: megaconial type congenital muscular dystrophy (OMIM:602541, 6/13)
- DSP: Familial isolated dilated cardiomyopathy (ORPHA:154, very frequent); cardiomyopathy, dilated, with wooly hair, keratoderma, and tooth agenesis (OMIM:615821, 1/1); Carvajal syndrome (ORPHA:65282, very frequent); 1 more
- GATA5: congenital heart defects, multiple types, 5 (OMIM:617912, very rare)
- MT-ND4: Mitochondrial DNA-associated Leigh syndrome (ORPHA:255210, occasional); MELAS (ORPHA:550, occasional)
- ACAD9: Acyl-CoA dehydrogenase 9 deficiency (ORPHA:99901, frequent); acyl-CoA dehydrogenase 9 deficiency (OMIM:611126)
- MYBPC3: Familial isolated dilated cardiomyopathy (ORPHA:154, very frequent); left ventricular noncompaction 10 (OMIM:615396)
- RBM20: Familial isolated dilated cardiomyopathy (ORPHA:154, very frequent); dilated cardiomyopathy 1DD (OMIM:613172, 3/5)
- PTPN6: Sweet syndrome (ORPHA:3243, very rare)
- POLG2: Autosomal dominant progressive external ophthalmoplegia (ORPHA:254892, occasional)
- LMOD2: Familial isolated dilated cardiomyopathy (ORPHA:154, very frequent); cardiomyopathy, dilated, 2G (OMIM:619897, 2/2)
- UBR1: Johanson-Blizzard syndrome (OMIM:243800, occasional)
- PSEN1: Familial isolated dilated cardiomyopathy (ORPHA:154, very frequent); dilated cardiomyopathy 1U (OMIM:613694, 3/3)
- HADHA (hydroxyacyl-CoA dehydrogenase trifunctional multienzyme complex subunit alpha): mitochondrial trifunctional protein deficiency 1 (OMIM:609015, 8/11)
- TXNRD2: Familial isolated dilated cardiomyopathy (ORPHA:154, very frequent)
- LAMC2: Severe generalized junctional epidermolysis bullosa (ORPHA:79404, occasional)
- EYA4: Sensorineural deafness with dilated cardiomyopathy (ORPHA:217622, very frequent); dilated cardiomyopathy 1J (OMIM:605362)
- MT-ATP8: Isolated ATP synthase deficiency (ORPHA:254913, frequent)
- TKFC: triokinase and FMN cyclase deficiency syndrome (OMIM:618805, 1/4)
- ERBB3: lethal congenital contracture syndrome 2 (OMIM:607598, occasional)
- TNNI3: Familial isolated dilated cardiomyopathy (ORPHA:154, very frequent); dilated cardiomyopathy 2A (OMIM:611880, 2/2); dilated cardiomyopathy 1FF (OMIM:613286, 2/2)
- ACADVL: Very long chain acyl-CoA dehydrogenase deficiency (ORPHA:26793, very rare)
- FHL2 (four and a half LIM domains 2): Familial isolated dilated cardiomyopathy (ORPHA:154, very frequent)
- IL12B: Takayasu arteritis (ORPHA:3287, occasional)
- ACAD8: isobutyryl-CoA dehydrogenase deficiency (OMIM:611283); Isobutyryl-CoA dehydrogenase deficiency (ORPHA:79159, occasional)
- DOLK: Familial isolated dilated cardiomyopathy (ORPHA:154, very frequent); DK1-CDG (ORPHA:91131, very frequent); DK1-congenital disorder of glycosylation (OMIM:610768, 2/4)
- SGCA: autosomal recessive limb-girdle muscular dystrophy type 2D (OMIM:608099, 1/1)
- ABCC9: Familial isolated dilated cardiomyopathy (ORPHA:154, very frequent); dilated cardiomyopathy 1O (OMIM:608569, 3/3)
- MT-CO2: MELAS (ORPHA:550, occasional)
- KAT6B: blepharophimosis - intellectual disability syndrome, SBBYS type (OMIM:603736)
- MMP1: Autosomal recessive generalized dystrophic epidermolysis bullosa, severe form (ORPHA:79408, occasional)
- PDPN (podoplanin): 1p36 deletion syndrome (ORPHA:1606, occasional)
- XRCC4: short stature, microcephaly, and endocrine dysfunction (OMIM:616541, 1/2)
- DPM3: DPM3-CDG (ORPHA:263494, frequent); DPM3-congenital disorder of glycosylation (OMIM:612937, 1/1)
- MMP23B: 1p36 deletion syndrome (ORPHA:1606, occasional)
- MLX: Takayasu arteritis (ORPHA:3287, occasional)
- BOLA3: Multiple mitochondrial dysfunctions syndrome type 2 (ORPHA:401874, occasional); multiple mitochondrial dysfunctions syndrome 2 (OMIM:614299, 1/1)
- CPT2: Carnitine Palmitoyltransferase II Deficiency, Infantile (OMIM:600649); carnitine palmitoyl transferase II deficiency, neonatal form (OMIM:608836)
- TTN (titin): Familial isolated dilated cardiomyopathy (ORPHA:154, very frequent); early-onset myopathy with fatal cardiomyopathy (OMIM:611705, 5/5); dilated cardiomyopathy 1G (OMIM:604145)
- LAMA3: Severe generalized junctional epidermolysis bullosa (ORPHA:79404, occasional)
- PPP1R13L: arrhythmogenic cardiomyopathy with variable ectodermal abnormalities (OMIM:620519, 14/14)
- TWNK (twinkle mtDNA helicase): sensory ataxic neuropathy, dysarthria, and ophthalmoparesis (OMIM:607459); Autosomal dominant progressive external ophthalmoplegia (ORPHA:254892, occasional); Sensory ataxic neuropathy-dysarthria-ophthalmoparesis syndrome (ORPHA:70595, occasional)
- MT-ND5: Mitochondrial DNA-associated Leigh syndrome (ORPHA:255210, occasional); MELAS (ORPHA:550, occasional)
- MT-ND3: Mitochondrial DNA-associated Leigh syndrome (ORPHA:255210, occasional)
- MEFV: Sweet syndrome (ORPHA:3243, very rare); Sweet syndrome (OMIM:608068, 1/12)
- KLHL40: Severe congenital nemaline myopathy (ORPHA:171430, occasional)
- SLC2A10: Arterial tortuosity syndrome (ORPHA:3342, occasional)
- FLII (FLII actin remodeling protein): cardiomyopathy, dilated, 2j (OMIM:620635, 3/3)
- HBB: Beta-thalassemia major (ORPHA:231214, occasional); Unstable beta globin chain variant disease (ORPHA:231226, very rare)
- PLN: Familial isolated dilated cardiomyopathy (ORPHA:154, very frequent); dilated cardiomyopathy 1P (OMIM:609909, 20/20)
- JPH2: Familial isolated dilated cardiomyopathy (ORPHA:154, very frequent); cardiomyopathy, dilated, 2E (OMIM:619492, 4/4)
- ATP5F1D: Isolated ATP synthase deficiency (ORPHA:254913, frequent); mitochondrial complex V (ATP synthase) deficiency, nuclear type 5 (OMIM:618120, 1/2)
- MT-TK (mitochondrially encoded tRNA lysine): Mitochondrial DNA-associated Leigh syndrome (ORPHA:255210, occasional); Mitochondrial DNA-related cardiomyopathy and hearing loss (ORPHA:1349, frequent)
- DSG2: Familial isolated dilated cardiomyopathy (ORPHA:154, very frequent); dilated cardiomyopathy 1BB (OMIM:612877, 1/1)
- HAMP: HJV or HAMP-related hemochromatosis (ORPHA:79230, frequent)
- SLC5A6: peripheral motor neuropathy, childhood-onset, biotin-responsive (OMIM:619903, 1/5)
- PRDM16: Familial isolated dilated cardiomyopathy (ORPHA:154, very frequent); left ventricular noncompaction 8 (OMIM:615373, 1/3); 1p36 deletion syndrome (ORPHA:1606, occasional)
- TRDN: catecholaminergic polymorphic ventricular tachycardia 1 (OMIM:604772, 2/6)
- DEF6 (DEF6 guanine nucleotide exchange factor): immunodeficiency 87 and autoimmunity (OMIM:619573, 1/3)
- LMNA: Familial isolated dilated cardiomyopathy (ORPHA:154, very frequent); Emery-Dreifuss muscular dystrophy 2, autosomal dominant (OMIM:181350); heart-hand syndrome, Slovenian type (OMIM:610140); 8 more
- DMD: Familial isolated dilated cardiomyopathy (ORPHA:154, very frequent); dilated cardiomyopathy 3B (OMIM:302045); Duchenne muscular dystrophy (OMIM:310200); 1 more
- RRM2B: Autosomal dominant progressive external ophthalmoplegia (ORPHA:254892, occasional)
- SLC25A4: Autosomal dominant progressive external ophthalmoplegia (ORPHA:254892, occasional)
- HCCS: Microphthalmia with linear skin defects syndrome (ORPHA:2556, frequent)
- BAG5: Familial isolated dilated cardiomyopathy (ORPHA:154, very frequent); cardiomyopathy, dilated, 2F (OMIM:619747, 5/5)
- KCNJ2: Andersen-Tawil syndrome (ORPHA:37553, occasional)
- TNNT2: Familial isolated dilated cardiomyopathy (ORPHA:154, very frequent); dilated cardiomyopathy 1D (OMIM:601494, 24/30)
- TCAP: Familial isolated dilated cardiomyopathy (ORPHA:154, very frequent)
- MYH7 (myosin heavy chain 7): Familial isolated dilated cardiomyopathy (ORPHA:154, very frequent); Laing distal myopathy (ORPHA:59135, occasional); MYH7-related skeletal myopathy (OMIM:160500, occasional); 2 more
- BBS2: Bardet-Biedl syndrome 2 (OMIM:615981, occasional)
- SYNE1: Autosomal dominant Emery-Dreifuss muscular dystrophy (ORPHA:98853, occasional)
- RYR2: catecholaminergic polymorphic ventricular tachycardia 1 (OMIM:604772, 2/6)
- TPM1: Familial isolated dilated cardiomyopathy (ORPHA:154, very frequent); dilated cardiomyopathy 1Y (OMIM:611878, 5/8)
- TMPO: Familial isolated dilated cardiomyopathy (ORPHA:154, very frequent)
- MT-ND6: Mitochondrial DNA-associated Leigh syndrome (ORPHA:255210, occasional); MELAS (ORPHA:550, occasional)
- MT-ATP6: Mitochondrial DNA-associated Leigh syndrome (ORPHA:255210, occasional); Isolated ATP synthase deficiency (ORPHA:254913, frequent)
- MT-ND1: Mitochondrial DNA-associated Leigh syndrome (ORPHA:255210, occasional); MELAS (ORPHA:550, occasional)
- LDB3: Familial isolated dilated cardiomyopathy (ORPHA:154, very frequent); cardiomyopathy, dilated, 2l (OMIM:621237, 2/2); dilated cardiomyopathy 1C (OMIM:601493, 13/13)
- NDUFB11: Microphthalmia with linear skin defects syndrome (ORPHA:2556, frequent); linear skin defects with multiple congenital anomalies 3 (OMIM:300952, 1/2)
- ALMS1: Alstrom syndrome (OMIM:203800); Alström syndrome (ORPHA:64, frequent)
- CAP2: Familial isolated dilated cardiomyopathy (ORPHA:154, very frequent); cardiomyopathy, dilated, 2I (OMIM:620462, 5/5)
- CSRP3: Familial isolated dilated cardiomyopathy (ORPHA:154, very frequent); dilated cardiomyopathy 1M (OMIM:607482, 6/6)
- TERT: dyskeratosis congenita, autosomal dominant 2 (OMIM:613989)
- MYZAP (myocardial zonula adherens protein): cardiomyopathy, dilated, 2K (OMIM:620894, 4/4)
- LMOD3: Severe congenital nemaline myopathy (ORPHA:171430, occasional)
- ANKRD11: 16q24.3 microdeletion syndrome (ORPHA:261250, occasional)
- RRAGC: Long-Olsen-Distelmaier syndrome (OMIM:620609, 3/3)
- SCN5A: Familial isolated dilated cardiomyopathy (ORPHA:154, very frequent); dilated cardiomyopathy 1E (OMIM:601154)
- MT-CO1 (mitochondrially encoded cytochrome c oxidase I): MELAS (ORPHA:550, occasional)
- TSFM: fatal mitochondrial disease due to combined oxidative phosphorylation defect type 3 (OMIM:610505, occasional)
- SGCB: autosomal recessive limb-girdle muscular dystrophy type 2E (OMIM:604286, occasional)
- RERE: 1p36 deletion syndrome (ORPHA:1606, occasional)
- GABRD: 1p36 deletion syndrome (ORPHA:1606, occasional)
- HSPG2 (heparan sulfate proteoglycan 2): 1p36 deletion syndrome (ORPHA:1606, occasional)
- GATAD1: Familial isolated dilated cardiomyopathy (ORPHA:154, very frequent); dilated cardiomyopathy 2B (OMIM:614672, 2/2)
- EPG5: Vici syndrome (OMIM:242840)
- MT-TS2: MELAS (ORPHA:550, occasional)
- KCNJ5: Andersen-Tawil syndrome (ORPHA:37553, occasional)
- ATPAF2: Isolated ATP synthase deficiency (ORPHA:254913, frequent)
- MT-TS1: MELAS (ORPHA:550, occasional)
- VPS13A: Choreoacanthocytosis (ORPHA:2388, very rare)
- BAG3: Familial isolated dilated cardiomyopathy (ORPHA:154, very frequent); dilated cardiomyopathy 1HH (OMIM:613881, 18/22)
- MMACHC: Methylmalonic acidemia with homocystinuria, type cblC (ORPHA:79282, occasional)
- MT-ND2 (mitochondrially encoded NADH dehydrogenase 2): Mitochondrial DNA-associated Leigh syndrome (ORPHA:255210, occasional)
- VCL: Familial isolated dilated cardiomyopathy (ORPHA:154, very frequent); dilated cardiomyopathy 1W (OMIM:611407, 3/3)
- COX7B: Microphthalmia with linear skin defects syndrome (ORPHA:2556, frequent)
- NUP107: Galloway-Mowat syndrome 7 (OMIM:618348, very rare); nephrotic syndrome, type 11 (OMIM:616730, very rare)
- LAMP2: Danon disease (ORPHA:34587, very rare); Danon disease (OMIM:300257, 10/10)
- SGCD: Familial isolated dilated cardiomyopathy (ORPHA:154, very frequent); dilated cardiomyopathy 1L (OMIM:606685)
- DNAJC19: 3-methylglutaconic aciduria type 5 (OMIM:610198, 12/18); Dilated cardiomyopathy with ataxia (ORPHA:66634, very frequent)
- PPCS: Familial isolated dilated cardiomyopathy (ORPHA:154, very frequent); cardiomyopathy, dilated, 2c (OMIM:618189, 5/5)
- GLB1: GM1 gangliosidosis type 1 (OMIM:230500)
- ATP5PO: Isolated ATP synthase deficiency (ORPHA:254913, frequent)
- LUZP1: 1p36 deletion syndrome (ORPHA:1606, occasional)
- ADCY5: dyskinesia with orofacial involvement, autosomal dominant (OMIM:606703, occasional); Familial dyskinesia and facial myokymia (ORPHA:324588, occasional)
- PGM1: PGM1-congenital disorder of glycosylation (OMIM:614921, 8/21)
- ADA2: deficiency of adenosine deaminase 2 (OMIM:615688, 1/9)
- TNNI3K: cardiac conduction disease with or without dilated cardiomyopathy 1 (OMIM:616117)
- RBCK1: polyglucosan body myopathy 1 with or without immunodeficiency (OMIM:615895, 1/3)
- ACTN2: Familial isolated dilated cardiomyopathy (ORPHA:154, very frequent); dilated cardiomyopathy 1AA (OMIM:612158, 1/1)
- ATP5F1A: Isolated ATP synthase deficiency (ORPHA:254913, frequent)
- MMAB: methylmalonic aciduria, cblB type (OMIM:251110, 1/1)
- HJV: hemochromatosis type 2A (OMIM:602390); HJV or HAMP-related hemochromatosis (ORPHA:79230, frequent)
- DES: Familial isolated dilated cardiomyopathy (ORPHA:154, very frequent); dilated cardiomyopathy 1I (OMIM:604765, 2/4); myofibrillar myopathy 1 (OMIM:601419, 1/7)
- LIMS2 (LIM zinc finger domain containing 2): autosomal recessive limb-girdle muscular dystrophy type 2W (OMIM:616827)
- LRP12: oculopharyngodistal myopathy 1 (OMIM:164310, 1/3)
- MGME1: Progressive external ophthalmoplegia-myopathy-emaciation syndrome (ORPHA:352447, frequent); mitochondrial DNA depletion syndrome 11 (OMIM:615084, 1/6)
- DST: congenital myopathy 29 (OMIM:621510, 8/8)
- TNNC1: Familial isolated dilated cardiomyopathy (ORPHA:154, very frequent); dilated cardiomyopathy 1Z (OMIM:611879, 7/8)
- ATP5MK: Isolated ATP synthase deficiency (ORPHA:254913, frequent)
- LAMB3: Severe generalized junctional epidermolysis bullosa (ORPHA:79404, occasional)
- SYNE2: Autosomal dominant Emery-Dreifuss muscular dystrophy (ORPHA:98853, occasional)
- HAND2: Familial isolated dilated cardiomyopathy (ORPHA:154, very frequent)
- GET3: Familial isolated dilated cardiomyopathy (ORPHA:154, very frequent)
- SPEN: 1p36 deletion syndrome (ORPHA:1606, occasional)
- TAF1A (TATA-box binding protein associated factor, RNA polymerase I subunit A): Familial isolated dilated cardiomyopathy (ORPHA:154, very frequent)
- SDHA: Familial isolated dilated cardiomyopathy (ORPHA:154, very frequent); dilated cardiomyopathy 1GG (OMIM:613642, 15/15); mitochondrial complex II deficiency, nuclear type 1 (OMIM:252011)
- FKTN: Congenital muscular dystrophy, Fukuyama type (ORPHA:272, occasional); Familial isolated dilated cardiomyopathy (ORPHA:154, very frequent); dilated cardiomyopathy 1X (OMIM:611615, 6/6); 1 more
- HLA-B (major histocompatibility complex, class I, B): Takayasu arteritis (ORPHA:3287, occasional)
- MYH6 (myosin heavy chain 6): Familial isolated dilated cardiomyopathy (ORPHA:154, very frequent); dilated cardiomyopathy 1EE (OMIM:613252, 3/3)
- HMGCL: 3-hydroxy-3-methylglutaric aciduria (ORPHA:20, very rare)
- NRAP: Familial isolated dilated cardiomyopathy (ORPHA:154, very frequent); dilated cardiomopathy 2N (OMIM:621595, 14/14)
- RPL3L: Familial isolated dilated cardiomyopathy (ORPHA:154, very frequent); cardiomyopathy, dilated, 2D (OMIM:619371, 6/6)
- MT-TL1: Mitochondrial DNA-associated Leigh syndrome (ORPHA:255210, occasional); MELAS (ORPHA:550, occasional)
- POMT2: POMT2-related limb-girdle muscular dystrophy R14 (ORPHA:206559, occasional)
- POLG: sensory ataxic neuropathy, dysarthria, and ophthalmoparesis (OMIM:607459); Autosomal dominant progressive external ophthalmoplegia (ORPHA:254892, occasional); Sensory ataxic neuropathy-dysarthria-ophthalmoparesis syndrome (ORPHA:70595, occasional)
- BRCC3: Moyamoya angiopathy-short stature-facial dysmorphism-hypergonadotropic hypogonadism syndrome (ORPHA:280679, frequent)
- MT-TH: MELAS (ORPHA:550, occasional)
- ATP5F1E: Isolated ATP synthase deficiency (ORPHA:254913, frequent)
- LAMA4: Familial isolated dilated cardiomyopathy (ORPHA:154, very frequent); dilated cardiomyopathy 1JJ (OMIM:615235, 3/3)
- TAFAZZIN (tafazzin, phospholipid-lysophospholipid transacylase): Familial isolated dilated cardiomyopathy (ORPHA:154, very frequent); Barth syndrome (ORPHA:111, very frequent); Barth syndrome (OMIM:302060, 5/5)
- GTPBP3: combined oxidative phosphorylation defect type 23 (OMIM:616198, 1/11)
- MT-CO3: MELAS (ORPHA:550, occasional)
- EMD: dilated cardiomyopathy 3C (OMIM:301163, 1/1)
- TPM3: congenital myopathy 4A, autosomal dominant (OMIM:255310)
- FHL1: reducing body myopathy 1B (OMIM:300718, 1/2)
- NEB: Severe congenital nemaline myopathy (ORPHA:171430, occasional)
- HADHB: mitochondrial trifunctional protein deficiency 2 (OMIM:620300, 7/20)
- UBE4B (ubiquitination factor E4B): 1p36 deletion syndrome (ORPHA:1606, occasional)
- MT-TF: MELAS (ORPHA:550, occasional)
- ENPP1: arterial calcification, generalized, of infancy, 1 (OMIM:208000, 1/1)
- RAF1: Familial isolated dilated cardiomyopathy (ORPHA:154, very frequent); dilated cardiomyopathy 1NN (OMIM:615916, 10/10)
- TOP3A: microcephaly, growth restriction, and increased sister chromatid exchange 2 (OMIM:618097, 4/9)
- RNF220 (ring finger protein 220): leukodystrophy, hypomyelinating, 23, with ataxia, deafness, liver dysfunction, and dilated cardiomyopathy (OMIM:619688, 9/9)
- HADH: 3-hydroxyacyl-CoA dehydrogenase deficiency (OMIM:231530); Hyperinsulinism due to short chain 3-hydroxylacyl-CoA dehydrogenase deficiency (ORPHA:71212, very rare)
- CASQ2: catecholaminergic polymorphic ventricular tachycardia 1 (OMIM:604772, 2/6)
- FKRP: autosomal recessive limb-girdle muscular dystrophy type 2I (OMIM:607155); FKRP-related limb-girdle muscular dystrophy R9 (ORPHA:34515, occasional)
- MT-TV: Mitochondrial DNA-associated Leigh syndrome (ORPHA:255210, occasional)
- XK: XK-related neurodegenerative disease (OMIM:300842, 2/22)

Genes in whose patients this phenotype was looked for and not seen (1):
- EPG5 : neurodevelopmental disorder with parkinsonism or other movement abnormalities (OMIM:621506, 0/13)
